Compounds and their targets, Probes & Drugs
Organism: Homo sapiens

PD226580: LMNA (biochemical pActivity 5.6); FTL (biochemical pActivity 4.25)
PHENOLSULFONIC ACID: LMNA (biochemical pActivity 5.65)
PD231749: LMNA (biochemical pActivity 5.65)
TINIDAZOLE: LMNA (biochemical pActivity 5.7)
PD232902: LMNA (biochemical pActivity 5.7); MAPT (biochemical pActivity 4.45)
WAY-613819: LMNA (biochemical pActivity 5.75)
PD232059: LMNA (biochemical pActivity 5.75)
PD132737: LMNA (biochemical pActivity 5.8)
WAY-331238: LMNA (biochemical pActivity 5.8); HTT (biochemical pActivity 5.2); GLI1 (biochemical pActivity 5.39)
PD232003: LMNA (biochemical pActivity 5.8); TP53 (biochemical pActivity 4.9); MAPT (biochemical pActivity 6.3)
IOPAMIDOL: LMNA (biochemical pActivity 5.85)
GUANETHIDINE: LMNA (biochemical pActivity 5.85); SLC6A2 (substrate, inducer; drug target)
Methyl Undecenate: LMNA (biochemical pActivity 5.9)
PD233924: LMNA (biochemical pActivity 5.9); AMPC (biochemical pActivity 6.15)
BETAZOLE: LMNA (biochemical pActivity 5.95); HRH2 (agonist; cellular pActivity 6.04; drug target)
PD233366: LMNA (biochemical pActivity 5.95); MAPT (biochemical pActivity 5.4); FTL (biochemical pActivity 5.2)
PD243700: LMNA (biochemical pActivity 5.95); SMN1 (biochemical pActivity 5.35); MAPT (biochemical pActivity 4.7)
E309: LMNA (biochemical pActivity 6.05)
Polyacetal: LMNA (biochemical pActivity 6.05)
PD225963: LMNA (biochemical pActivity 6.05)
NSC637317: LMNA (biochemical pActivity 6.05); KMT2A (biochemical pActivity 5.05)
PD227144: LMNA (biochemical pActivity 6.05); RORC (biochemical pActivity 5.55); MAPT (biochemical pActivity 5.25)
Limonene, (+/-)-: LMNA (biochemical pActivity 6.1)
CL-319477: LMNA (biochemical pActivity 6.1)
METICRANE: LMNA (biochemical pActivity 6.15)
PERFLUBRON: LMNA (biochemical pActivity 6.15)
PD226291: LMNA (biochemical pActivity 6.15)
PD228867: LMNA (biochemical pActivity 6.15)
NADIFLOXACIN: LMNA (biochemical pActivity 6.15); GYRA (inhibitor; drug target); GYRB (inhibitor; drug target)
PD226876: LMNA (biochemical pActivity 6.15); TP53 (biochemical pActivity 5.55); FTL (biochemical pActivity 4.45)
.alpha.-Phthalimidopropiophenone: LMNA (biochemical pActivity 6.2)
WAY-277086: LMNA (biochemical pActivity 6.2); GAA (biochemical pActivity 4.55)
PD231796: LMNA (biochemical pActivity 6.2); LAP (biochemical pActivity 4.83); GAA (biochemical pActivity 4.75)
PD228339: LMNA (biochemical pActivity 6.2); TP53 (biochemical pActivity 5.1); MAPT (biochemical pActivity 5.5)
ISOPROPYL MYRISTATE: LMNA (biochemical pActivity 6.25)
PD229852: LMNA (biochemical pActivity 6.25)
ARTEMETHER: LMNA (biochemical pActivity 6.25); PTGES2 (biochemical pActivity 5.14); ATP1A1 (binding agent)
PD227872: LMNA (biochemical pActivity 6.25); TP53 (biochemical pActivity 7.8); FTL (biochemical pActivity 5.05)
DINITROPHENYLENE: LMNA (biochemical pActivity 6.25); TSHR (biochemical pActivity 5.2); LEF (biochemical pActivity 4.5)
D-LEUCINE: LMNA (biochemical pActivity 6.3)
